Gene list: gpx4
Organism: Homo sapiens
Source: Harmonizome dataset GeneRIF Biological Term Annotations
Set type: biological term
Association: gene-biological term associations from literature-supported statements describing functions of genes
Measurement: association by literature curation
glutathione peroxidase 4. This gene encodes a member of the glutathione peroxidase protein family. Glutathione peroxidase catalyzes the reduction of hydrogen peroxide, organic hydroperoxide, and lipid peroxides by reduced glutathione and functions in the protection of cells against oxidative damage. Human plasma glutathione peroxidase has been shown to be a selenium-containing enzyme and the UGA codon is translated into a selenocysteine. The encoded protein has been identified as a moonlighting protein based on its ability to serve dual functions as a peroxidase as well as a structural protein in mature spermatozoa. Through alternative splicing and transcription initiation, rat produces proteins that localize to the nucleus, mitochondrion, and cytoplasm. In humans, alternative transcription initiation and the cleavage sites of the mitochondrial and nuclear transit peptides need to be experimentally verified. Alternative splicing results in multiple transcript variants. [provided by RefSeq, Jan 2014] (NCBI Entrez Gene Database, 2879)

Genes (3):
CYBB GPX4 SELENOP
